hypothalamus development
Bos taurus, Gene Ontology annotations

The progression of the hypothalamus region of the forebrain, from its initial formation to its mature state.

Identifier: GO:0021854
Parent terms: is a animal gross anatomical part developmental process; part of diencephalon development; part of limbic system development
Child terms with annotated genes: hypothalamus cell migration (5); hypothalamus cell differentiation (4)
Aspect: biological process
Evidence codes: IEA electronic annotation

Genes annotated directly: involved in, IEA (4):
BLOC1S6, NKX2-6, RAB3GAP1, UQCRQ

Further genes annotated to more specific terms (5):
- SEMA3E (semaphorin 3E)
- PLXNA3 (plexin A3)
- FOXB1 (forkhead box B1)
- PLXNA1 (plexin A1)
- NRP2 (neuropilin 2)
